Set: Brain Waves
Species: Homo sapiens
Database: Enrichr library PhenGenI Association 2021
Set type: genes mapped to variants associated with a trait
Resource: https://www.ncbi.nlm.nih.gov/gap/phegeni

Genes (48):
METTL21C, TBC1D16, DEFA4, RBM43P1, DEFA6, CNEP1R1, ANXA13, ADAMTS1, C1GALT1C1, ELL2P1, UROC1, PSAT1P4, FRMD4B, TRIO, CLUL1, DSE, OFCC1, ATF7, MIAT, KLHL42, NOX3, CD99L2, PACS1, TNS3, CYYR1,
CD72, CLDN20, LOC100506457, PA2G4P1, PPP2R2C, CBX4, RPS19P5, ARID5A, KIRREL1, HMGB3, PCDH7, SLC22A16, PTHLH, RPS15AP15, CBX1P5, DNAH1, CHRM3, GNAS, KRT18P33, KANSL3, MSH2, BTC, RPL34P29
